Organism: Homo sapiens
Source: Harmonizome dataset NURSA Protein Complexes
Set type: protein complex
Association: protein-protein complex associations by identification of protein in complex recovered using IP-MS
Measurement: protein complex by immuno-precipitation followed by mass spectrometry

Genes (275):
EIF4A2, U2AF1, ACTC1, CHD8, SRRM2, YWHAG, ACTB, CCAR2, DDB1, TUBB, DNM2, AHNAK2, GTF2I, YBX1, RBM26, KLF7, UBAP2L, ROCK2, NUP153, DDIT4, CSNK1A1, CCT2, TAF15, SACK1G, PHF8,
IRS2, CCNT1, PRKDC, RPL10, FHL3, TARDBP, RIF1, SF3A1, RPL7A, HSPA9, SEPTIN9, SEPTIN8, RFC2, DDX39A, MSH6, HSPB1, HSD17B4, ROCK1, TOP2A, TMPO, GTF2F1, DIDO1, RPRD2, RFC3, HSPA2,
WRNIP1, CHERP, CNOT12, IMPDH2, PRPF8, DNAH10, SNRPD1, RPL7, API5, GATAD2B, PUF60, HSPA1B, TUBB4B, TUBB3, BUB3, HEATR5A, GAPVD1, CNN2, RIC8A, MTCL1, RBMXL2, GTF3C5, SMC2, HSPA6, TANC1,
PBRM1, SIN3A, PCBP1, GCN1, HSP90B1, CCT7, CKAP5, HSP90AB1, TRIP13, ACTG1, HSP90AA1, CHD3, TRAFD1, TADA1, HSPA8, CNOT11, HSPD1, PRPF40A, RFX5, DDX17, WDR82, DHX9, RUVBL1, MAGED2, KPNA2,
RCOR1, KIF3C, CNOT3, FLYWCH2, NR2F6, TTF2, GATAD2A, MUC16, TUBB2A, RCN1, LOC100130283, DSP, RRM2, SCYL2, NUMA1, GRIK3, EIF3F, SMARCD1, CCT8, NFATC2IP, NUP133, EPRS1, TNIP1, CNOT6L, KIF11,
PKP3, RAD21, RARS2, DIMT1, FIP1L1, PAXBP1, DDX19A, CLASP1, YEATS2, DDX46, DHX15, VCL, PRDX4, MAD1L1, HNRNPU, TTK, MATR3, PSME3, PNO1, HLTF, PPFIBP1, RPS4Y1, KIFC1, CDK9, HSPA1L,
INF2, RPL15, RBM39, EIF4G1, TUBB6, EIF4A3, RPS3, HEXIM1, TFPT, RRP12, SMC3, SMARCA4, MLLT1, AP3S1, COX16, HNRNPK, SMARCB1, CCAR1, ACTL6A, MTA2, LMNA, CNOT10, NFRKB, PFKP, ZBTB7A,
BUD13, KIF2C, MOB1A, KPNB1, RPL6, CEP85, SYMPK, TAF1L, PAXIP1, COPZ1, ANXA2, ACTG2, HNRNPH2, EP400, HDLBP, CLASP2, EWSR1, BAALC, U2SURP, PTBP1, GAPDH, CCT3, CSTF2, MKI67, DDX5,
EXOSC6, CTNND1, VIM, RANBP2, AFF4, CCDC9, RFC5, TUBA1B, PITPNM2, EEF1A1, AMBRA1, RACGAP1, RUVBL2, ARHGEF2, RFC4, GTF3C1, TOP2B, TUBA3E, FEN1, RANGAP1, ANKRD40, TCOF1, BLTP3B, KHDRBS1, ETS2,
CNOT1, YWHAB, ZC3H18, CCT4, AKAP8L, RXRB, HDAC1, SEPTIN2, CKAP2L, TRAF2, ILF2, XPO1, RAVER1, GTF2IRD1, LARP7, AHCTF1, WDR5, KIF14, RGPD3, PCBP2, BLTP3A, HCFC1, ZBED1, HSPA5, EEF1A2,
RRN3, DDX52, RBMXL1, NDRG1, TRRAP, ZNF560, KIF5C, EMG1, CNOT7, AFF1, SEPTIN7, PABPC1, SCAF8, TUBA1C, TXN, DNAH2, PUM1, RAD50, KIF23, H2AC7, SPAG5, KIF22, AHNAK, PARP1, ARCN1

Gene set: BL2453 (ZFPM2)
